# intellectual disability-obesity-brain malformations-facial dysmorphism syndrome

Organism: Homo sapiens
Source: GenCC gene-disease validity submissions

Genes (1):
- TRAPPC9 (trafficking protein particle complex subunit 9): definitive (autosomal recessive, ClinGen) PMID:15951441 PMID:20004763; supportive (autosomal recessive, Orphanet) PMID:22549410

Identifier: MONDO:0018123
